# primary ciliary dyskinesia 11

Organism: Xenopus tropicalis
Source: Alliance of Genome Resources disease annotations
Evidence codes: IEA electronic annotation

A primary ciliary dyskinesia that is characterized by reduced exercise tolerance, chronic wet cough, recurrent respiratory infections, bronchiectasis, nasal symptoms, ear obstruction with consequent hearing problems, low weight, and short stature, and has material basis in homozygous or compound heterozygous mutation in the RSPH4A gene on chromosome 6q22.

Associated genes (1):
- rsph6a (radial spoke head 6 homolog A): implicated via orthology, IEA based on RSPH4A (Hsa)

Identifier: DOID:0110602
Synonyms: CILD11; primary ciliary dyskinesia 11, without situs inversus
Parent terms: is a primary ciliary dyskinesia
